succinate-hydroxymethylglutarate CoA-transferase activity
Mus musculus, Gene Ontology annotations

Catalysis of the reaction: 3-hydroxy-3-methylglutarate + succinyl-CoA = (3S)-3-hydroxy-3-methylglutaryl-CoA + succinate.

Identifier: GO:0047369
Parent terms: is a CoA-transferase activity
Aspect: molecular function
Evidence codes: IBA biological aspect of ancestor; IEA electronic annotation; ISO sequence orthology; ISS sequence or structural similarity

Genes annotated directly (1):
- Sugct (succinyl-CoA glutarate-CoA transferase): enables, IEA; ISS; IBA; ISO
